PHC1 (polyhomeotic homolog 1)
Homo sapiens, ChIP-Atlas target genes

Method: ChIP-seq peaks within 1 kb of the transcription start site, averaged over public experiments; at most 1,000 genes are listed

Genes ranked by mean peak score (276):
MORC2 TWIST2 NKX2-1 OTX1 INO80 HOXC9 SIX3 SIX2 CDK5R2 HOXA7 HOXC5 HOXC8 FOXF2 MRPS23 EVX2 IHH FOXD2 DLX1 FOXL2NB FOXL2 H2BC26 H2AC25 OTP DLX6 KCTD12
MAF ONECUT1 YARS1 S100PBP TFAP2A HOXD10 LHX6 PAX6 SLC35D3 NEFL FGF9 NME8 HOXA11 HOXA2 ARL4C FOXC1 COX19 GPR27 EIF4E3 POU3F1 IKZF2 HOXB8 DACH1 HOXD11 EMX2
JPH1 SIX1 MAML3 PRRX1 KCNMA1 HOXC11 FOXF1 POU3F2 DRGX C11orf96 MEIS1 TMEM178B INAFM2 HOXB5 TLX3 HOXD8 HR SOX14 KCTD1 LHFPL3 ADRB1 FOXE1 VAX1 HOXC10 UBE2QL1
PRDM12 CDKN2C TMEM178A TAOK3 EGR3 PAH ASCL1 BCL11A ZIC2 AGAP2 FOXC2 RBSN EBF3 SHISA6 PAX2 HOXC4 PRDM13 PHOX2B SOX9 FOXQ1 POU4F3 HOXA5 GRHL2 MAFB NR2F2
FEZF2 HOXC6 HOXA13 HOXC13 RUNX2 HOXA6 FAM43B SKOR1 PAX3 ZFHX4 LMO1 FOXB1 NR2E1 ZNF536 CEBPA HNF1B TWIST1 IRX5 CDC50B PLXNC1 HOXA9 NEFM FOXD3 C3orf80 WNT5A
NFIX SP5 FZD1 CBX4 ASIC4 HOXD9 GSC NRG3 FEZF1 PSMD3 NTN1 HIC1 FAM78B NRN1 PRKG1 KCNK12 FOXL1 NALF1 FLI1 C1QL3 TAF3 TBX2 HELT NOL4L MEIS2
TMEM167B KCNG3 MAFA ABTB3 HOXB4 ALX4 SOX21 GRID1 SHISA9 HSPA2 PUS10 PEX13 JPH3 PARP8 ISL1 ANKRD63 BHLHE22 HAND2 SAMD4A SHOX2 SOX1 EVX1 SHC3 KCNC1 RFX4
CNNM1 INSM1 HSPA1A GRM7 PTCHD4 NKX1-1 NRG2 INA CELF4 PLXND1 NOG NRXN1 SIAH2 GHSR DPH1 HOXA4 HEXD RNF150 AMBRA1 TBR1 RGS7BP MAGI2 MDGA2 SATB2 PPP2R2C
PPP1R9B DLX2 NTNG2 HOXB9 IRF2 PKDCC FOXO6 FAXC HOXC12 PEX16 LRRTM1 C1QL1 PABPC1L2B EXOC2 CACNG4 NKX2-4 TRIL WIZ HSPA1B PAQR9 ZBTB10 DDN BCL11B SMARCD3 MLLT3
UBB PDGFB ELAVL2 IRS4 TSHZ1 FIGN RSRC1 LMO4 PBX3 FOXB2 MEF2C CBLN1 TFAP2D KCNQ5 BDNF SNRPB2 ZDHHC14 MLST8 HDGF DYNC2I1 SMARCA2 HHIPL1 CCDC85C HOXB6 HOXB2
TBC1D14 COL12A1 PABPC1L2A SNTB1 DUSP4 ZSWIM8 OXTR WNT3 NPTX1 HTR6 MSL1 KLHL29 ZFHX3 PCDH17 DLX3 SFRP2 KCNA3 FST CCN1 NTRK3 HSPA1L TMEM158 EGR2 PRDM16 COL6A1
BHLHE41
